# positive regulation of protein serine/threonine kinase activity (GO:0071902)

Organism: Caenorhabditis elegans
Source: WormEnrichr library GO Biological Process 2018
Set type: genes annotated to a Gene Ontology biological process

Genes (16):
- daf-15 (Raptor N-terminal CASPase-like domain-containing protein)
- Y71G12B.27 (Cyclin-dependent kinases regulatory subunit)
- wrm-1 (Armadillo repeat-containing protein wrm-1)
- oma-2 (CCCH-type zinc finger protein oma-2)
- cyh-1 (Cyclin-H)
- fem-3 (Sex-determination protein fem-3)
- cit-1.1 (Cyclin-T1.1)
- cit-1.2 (Cyclin-T1.2)
- cdk-1 (Cyclin-dependent kinase 1)
- cic-1 (Cyclin-C)
- icp-1 (Inner centromere protein ARK-binding domain-containing protein)
- cyl-1 (Cyclin L homolog cyl-1)
- cks-1 (Cyclin-dependent kinases regulatory subunit)
- oma-1 (CCCH-type zinc finger protein oma-1)
- cyy-1 (Cyclin-Y)
- ccnk-1 (Cyclin-like domain-containing protein)
